Organism: Mus musculus
Source: MSigDB 2026.2.Mm, Mammalian Phenotype Ontology

Members (10):
- Cyp26b1 (cytochrome P450, family 26, subfamily b, polypeptide 1)
- Mapk8 (mitogen-activated protein kinase 8)
- Fbxo11 (F-box protein 11)
- Flg (filaggrin)
- Dmkn (dermokine)
- Nin (ninein)
- Pnpla1 (patatin-like phospholipase domain containing 1)
- Ppara (peroxisome proliferator activated receptor alpha)
- Ube2w (ubiquitin-conjugating enzyme E2W (putative))
- Kprp (keratinocyte expressed, proline-rich)

Gene set: MP_DECREASED_KERATOHYALIN_GRANULE_NUMBER
reduced number of the irregularly shaped basophilic granules in the cells of the stratum granulosum of the epidermis that may play a role in keratinization and barrier function
Exact source: MP:0009605
